positive regulation of lipophagy
Sus scrofa, Gene Ontology annotations

Any process that activates or increases the frequency, rate or extent of lipophagy.

Identifier: GO:1904504
Synonyms: up regulation of lipophagy; up-regulation of lipophagy; upregulation of lipophagy
Parent terms: is a positive regulation of macroautophagy; is a regulation of lipophagy
Regulates: positively regulates lipophagy
Aspect: biological process
Evidence codes: IEA electronic annotation; ISS sequence or structural similarity

Genes annotated directly (2):
- HTT (huntingtin): involved in, IEA
- ADRB2 (adrenoceptor beta 2): involved in, IEA; ISS
